Organism: Bos taurus
Source: Gene Ontology annotations
Aspect: biological process
Evidence codes: IBA biological aspect of ancestor; IEA electronic annotation; IMP mutant phenotype; ISS sequence or structural similarity

Genes annotated directly (5):
- ARHGDIA (Rho GDP dissociation inhibitor alpha): involved in, IEA; ISS; IBA
- BCL6 (BCL6 transcription repressor): involved in, ISS PMID:15860730
- PHACTR4 (phosphatase and actin regulator 4): involved in, ISS
- RHOA (ras homolog family member A): involved in, ISS; IBA; IEA
- ROCK1 (Rho associated coiled-coil containing protein kinase 1): involved in, IMP (has input UniProtKB:P01317) PMID:17459944; IEA; IBA

Genes annotated directly: involved in, IEA (11):
ADGRG1, AGTR1, ARHGEF11, ARHGEF12, CTNNAL1, EPS8L2, LRRK2, NGFR, RHOT2, RIPOR1, RTKN

Genes annotated directly: involved in, IBA (8):
- ARHGAP35 (Rho GTPase activating protein 35)
- ARHGAP5 (Rho GTPase activating protein 5)
- CDC42EP1 (CDC42 effector protein 1)
- CDC42EP2 (CDC42 effector protein 2)
- CDC42EP4 (CDC42 effector protein 4)
- CDC42EP5 (CDC42 effector protein 5)
- EPS8L3 (EPS8 signaling adaptor L3)
- RACGAP1 (Rac GTPase activating protein 1)

Genes annotated directly: involved in, IEA; IBA (5):
ROCK2, ARHGDIB, ARHGDIG, GNA12, GNA13

Further genes annotated to more specific terms (1):
WAS

GO term: Rho protein signal transduction
An intracellular signaling cassette in which a small monomeric GTPase of the Rho subfamily relays a signal.
Identifier: GO:0007266
Synonyms: Rho mediated signal transduction
Parent terms: is a small GTPase-mediated signal transduction
Child terms with annotated genes: Cdc42 protein signal transduction (1)
